# INTEGUMENT

Organism: Homo sapiens
Source: Enrichr library TISSUES Curated 2025
Set type: genes or proteins expressed in a tissue or cell type
Resource: https://tissues.jensenlab.org/Search

Genes (2715):
A2M, AAMP, AAR2, AATF, ABCA1, ABCB5, ABCB6, ABCF3, ABHD12B, ABHD14B, ABHD17A, ABHD17B, ABHD5, ABHD6, ABI1, ABL2, ACAD10, ACAD8, ACADS, ACE, ACOT11, ACP3, ACP5, ACSBG1, ACSF2,
ACSL5, ACSM3, ACSM6, ACSS2, ACTG1, ACTG2, ACTL6A, ACTN1, ACTR3B, ACY1, ADAMTS1, ADAMTS2, ADAMTSL1, ADAT3, ADCK1, ADCK5, ADD2, ADD3, ADGRG1, ADIPOR1, ADPRS, ADRA1A, ADRA1D, ADRB2, AEBP1,
AFAP1L1, AFF4, AGBL1, AGBL5, AGER, AGPAT1, AGPAT2, AGPAT3, AGRN, AHCY, AHCYL1, AHCYL2, AHNAK2, AIF1, AIG1, AK1, AKAP12, AKAP14, AKAP9, AKR1B10, AKR1C1, AKR1C2, AKR1C3, AKR7A2, AKT1S1,
AKT2, AKTIP, ALDH16A1, ALDH3A2, ALDH3B1, ALDH6A1, ALG11, ALG12, ALG5, ALG8, ALKBH2, ALKBH4, ALOX12, ALOX12B, ALOX15B, ALS2CL, AMDHD2, AMOTL1, AMPD3, ANAPC11, ANAPC7, ANGPT2, ANGPTL4, ANGPTL7, ANKIB1,
ANKLE2, ANKMY2, ANKRD1, ANKRD13B, ANKRD23, ANKRD36B, ANKRD46, ANKRD49, ANKS6, ANO4, ANPEP, ANTXR1, ANTXR2, ANXA2, ANXA5, AP1AR, AP1S2, AP2M1, AP3M1, AP3S2, AP4B1, AP4E1, AP5M1, APBB2, APEX1,
APOBEC3A_B, APOBEC3B, APOBEC3G, APOD, APOL2, APOL3, APOO, APPBP2, APRT, APTX, AREG, ARF3, ARF4, ARF5, ARF6, ARG2, ARHGAP27, ARHGAP28, ARHGAP30, ARHGDIA, ARHGEF10, ARHGEF11, ARHGEF12, ARHGEF26, ARHGEF28,
ARHGEF38, ARHGEF5, ARID1A, ARL14, ARL14EP, ARL3, ARL4A, ARL6IP4, ARL6IP5, ARMC10, ARMC5, ARMC6, ARMC7, ARMC9, ARMCX2, ARMCX3, ARMS2, ARPC1B, ARPC2, ARPC3, ARPC4-TTLL3, ARPC5, ARTN, ASAH1, ASAP3,
ASB9, ASCC2, ASCC3, ASCL4, ASH2L, ASPRV1, ASPSCR1, ASRGL1, ASTE1, ASXL1, ATAD3A, ATG2A, ATG2B, ATG4A, ATG5, ATG9A, ATIC, ATL1, ATOH8, ATOSA, ATP10A, ATP12A, ATP13A1, ATP1A4, ATP1B1,
ATP1B2, ATP2B1, ATP2C1, ATP2C2, ATP5F1E, ATP5MK, ATP6AP2, ATP6V0C, ATP7A, ATPAF1, ATRIP, ATXN2L, AUNIP, AUP1, AURKAIP1, AWAT1, AWAT2, AZGP1, B2M, B3GAT3, B3GNT3, B3GNT6, B4GALT7, B9D1, BACE2,
BAG6, BANK1, BAX, BBS10, BBX, BCAP29, BCAT1, BCAT2, BCDIN3D, BCHE, BCL11B, BCL2A1, BCL2L13, BCL9L, BCO1, BDH2, BDKRB1, BGN, BHLHE40, BICD1, BICD2, BID, BIN3, BIRC7, BLTP1,
BLVRA, BMAL1, BMAL2, BMP1, BMPR1B, BMPR2, BMS1, BMX, BNC1, BNIP3L, BOD1L1, BORCS6, BPIFA1, BPIFB1, BPIFC, BPNT1, BPNT2, BRAT1, BRD7, BRD8, BRF1, BSDC1, BSPRY, BTG1, BTN3A2,
BTN3A3, BTNL3, BUD23, C1D, C1QTNF1, C1R, CACYBP, CADPS, CADPS2, CALCOCO2, CALD1, CALML3, CALML4, CALML5, CALR, CALU, CAMTA1, CANT1, CANX, CAPN10, CAPN2, CAPN3, CAPNS1, CAPZA1, CARD19,
CARHSP1, CARM1, CARMIL2, CARNMT1, CASC3, CASP14, CASP2, CASP7, CAVIN3, CBFA2T2, CBR1, CBY1, CC2D1B, CCAR1, CCDC12, CCDC134, CCDC186, CCDC40, CCDC50, CCDC77, CCDC80, CCDC85B, CCDC86, CCDC9, CCHCR1,
CCL13, CCL23, CCL27, CCN2, CCN3, CCNDBP1, CCNE2, CCNG1, CCNI, CCNO, CCPG1, CCT7, CCZ1B, CD109, CD320, CD34, CD44, CD63, CD68, CD99, CDC16, CDC20, CDC23, CDC25C, CDC26,
CDC40, CDC42EP4, CDC42SE1, CDC5L, CDCA2, CDCA4, CDCA8, CDCP1, CDH15, CDH5, CDHR3, CDK1, CDK11A, CDK2AP1, CDKN2A, CDKN2B, CDSN, CEACAM1, CEACAM7, CEBPB, CELA1, CELA2A, CELA3A, CEMIP, CENPP,
CENPX, CEP104, CEP164, CEP70, CEP97, CERS2, CERS6, CES2, CES3, CFAP45, CFLAR, CGAS, CGGBP1, CGN, CHAMP1, CHCHD1, CHCHD3, CHCHD5, CHD1L, CHD4, CHD7, CHD8, CHGA, CHIC2, CHMP2A,
CHMP4B, CHPF, CHRFAM7A, CHRM5, CHRNA3, CHRNA6, CHST1, CHST12, CHST2, CIAO1, CIAPIN1, CIB2, CIDEB, CINP, CISH, CITED1, CKS1B, CLASRP, CLCC1, CLCN2, CLCN3, CLCN4, CLCN5, CLCN6, CLCN7,
CLDN14, CLDN2, CLDN20, CLDN5, CLINT1, CLIP3, CLIP4, CLNS1A, CLSPN, CLTB, CLYBL, CMA1, CMC1, CMPK2, CMTM6, CNDP1, CNFN, CNKSR1, CNOT10, CNOT12, CNOT2, CNOT7, CNPY2, CNTLN, CNTROB,
COA1, COA7, COG2, COG4, COG6, COL11A2, COL19A1, COL1A1, COL1A2, COL27A1, COL3A1, COL4A2, COL5A2, COL6A5, COL7A1, COL9A3, COLEC11, COMMD1, COMMD4, COMMD5, COMMD9, COMT, COPA, COPE, COPG1,
COPS7A, COPS8, COQ10A, COQ3, COQ5, COQ9, CORO1A, CORO2A, COX15, COX16, COX17, COX20, COX5B, COX7A2, COX7A2L, COX7B2, CPAMD8, CPED1, CPLANE2, CPNE3, CPNE4, CPQ, CPT1C, CPT2, CREB3L2,
CREB3L3, CREB3L4, CREBL2, CREBRF, CRISP3, CRKL, CROT, CRYBG3, CRYM, CS, CSF1, CSGALNACT2, CSRNP1, CST1, CSTA, CSTB, CSTF3, CTC1, CTNNA1, CTNNAL1, CTNNB1, CTNNBL1, CTRB2, CTSA, CTSE,
CTSF, CTSG, CTSK, CTSL, CTSZ, CTTNBP2NL, CTU2, CUEDC1, CUL1, CUL2, CUL3, CUTC, CWF19L1, CWF19L2, CXCL1, CXCL10, CXCL11, CXCL14, CXCL5, CXCL8, CXCL9, CXCR3, CXXC1, CXXC5, CYB5D2,
CYBRD1, CYP2J2, CYP39A1, CYP4F22, CYSTM1, CYTH1, DACT3, DAD1, DAZAP1, DBT, DCAF1, DCAF10, DCAF15, DCAF8, DCBLD2, DCD, DCTN2, DCTN6, DCUN1D1, DDA1, DDB1, DDB2, DDI2, DDR1, DDR2,
DDX11, DDX17, DDX19A, DDX19B, DDX27, DDX39B, DDX3X, DDX41, DDX50, DDX52, DDX56, DDX6, DEF8, DEFB1, DEFB103A, DEFB103B, DEFB4A, DEFB4B, DENND1C, DENND3, DENND5A, DEPP1, DERA, DESI2, DGAT1,
DGKE, DGKZ, DGLUCY, DHODH, DHRS1, DHRS2, DHRS7, DHRS9, DHX15, DHX34, DHX35, DHX57, DISP1, DMAP1, DMKN, DMPK, DNAAF10, DNAAF19, DNAH11, DNAH7, DNAH9, DNAJA2, DNAJB12, DNAJB5, DNAJB6,
DNAJC13, DNAJC14, DNAJC15, DNAJC16, DNAJC21, DNAJC25, DNAJC5, DNAJC7, DNAL4, DNASE1L2, DNMT3A, DNTTIP2, DOCK10, DOCK5, DPH3, DPH6, DPH7, DPP4, DPP9, DPY19L3, DPYD, DRAM1, DROSHA, DSC3, DSCAM,
DSG1, DSG4, DSN1, DSPP, DST, DSTYK, DTD1, DTWD1, DTWD2, DUOXA1, DUSP4, DUSP6, DUSP8, DYNC1I2, DYRK2, DZANK1, DZIP3, E2F1, E2F8, EBNA1BP2, EBPL, ECE1, ECHDC1, ECI2, ECM1,
ECSCR, EDAR, EDARADD, EDC4, EDEM1, EDEM2, EDNRB, EEF1B2, EEF1D, EFCAB7, EFEMP1, EFNB1, EFR3A, EGFL8, EGLN2, EGR2, EIF1AD, EIF2AK1, EIF2S3, EIF3A, EIF3D, EIF3K, EIF3M, EIF4A3, EIF4E2,
EIF5AL1, ELAPOR1, ELOC, ELOVL3, ELOVL5, ELOVL7, ELP3, ELP5, ELP6, EMC9, EMCN, ENAH, ENDOV, ENGASE, ENHO, ENO1, ENPP1, ENPP3, ENTPD2, ENTPD3, ENTPD6, ENTR1, ENTREP2, EPHA2, EPHX1,
EPHX2, EPN3, EPS8L1, EPS8L2, ERAP2, ERBB3, ERBIN, ERC2, ERGIC2, ERGIC3, ERLIN2, ERLN, ERN1, ESM1, ESR2, ETAA1, ETS1, ETV5, EVPL, EWSR1, EXD2, EXD3, EXO1, EXOC1, EXOSC10,
EXOSC3, EXOSC4, EXTL1, EYA2, EYA4, EZHIP, F3, FA2H, FAAP24, FABP5, FADD, FADS2, FAHD2A, FAM111A, FAM120C, FAM124B, FAM13A, FAM13B, FAM149B1, FAM162A, FAM169A, FAM193B, FAM222B, FAM24B, FAM76B,
FANCF, FANCI, FARP1, FARS2, FASTK, FASTKD5, FAXC, FAXDC2, FBN2, FBXL12, FBXL18, FBXL3, FBXL6, FBXO30, FBXO33, FBXO9, FBXW5, FCER1A, FCGBP, FCGR2B, FCRLA, FCRLB, FGD6, FGF11, FGF13,
FGF8, FGFR3, FGGY, FHIP1A, FHOD1, FIBP, FIGNL1, FJX1, FKBP15, FKBP3, FKBP5, FKBP8, FLAD1, FLCN, FLG2, FLNB, FLOT2, FMO4, FN1, FNDC3B, FOCAD, FOLH1, FOSL1, FOSL2, FOXA3,
FOXE1, FOXE3, FOXM1, FOXP4, FRMD5, FRMD6, FSCN3, FTH1, FTL, FTSJ3, FUCA1, FXR2, FYCO1, FZD6, FZD9, G3BP1, G6PC3, GABPB1, GADD45A, GADD45GIP1, GALC, GALE, GALM, GALNT10, GALNT11,
GALNT6, GALT, GAPT, GAS7, GAST, GATA2, GATAD2A, GBA1, GBP2, GCAT, GCC1, GCFC2, GCN1, GCNT2, GDI1, GDPD2, GFER, GFM2, GFOD1, GFOD2, GFUS, GGCT, GGH, GHITM, GIMAP2,
GIMAP6, GINS1, GINS3, GIT2, GJB1, GJB3, GJB4, GJB6, GKAP1, GLIPR2, GLMP, GLRX, GLRX3, GLRX5, GLT8D2, GLTP, GLYCTK, GNAQ, GNB2, GNG2, GNG7, GNL1, GNPDA1, GNPDA2, GNS,
GOLGB1, GOLPH3, GON4L, GOT2, GP1BA, GPAA1, GPATCH2L, GPATCH3, GPATCH4, GPATCH8, GPC4, GPHRA, GPR137B, GPR143, GPR157, GPRC5D, GPS1, GPX2, GRB14, GRB2, GRB7, GREB1, GRHL3, GRID2, GRINA,
GRIPAP1, GRK5, GRSF1, GRTP1, GSDMC, GSTCD, GTF2B, GTF2E2, GTF2H2, GTF2H2C, GTF2H4, GTF3C5, GTF3C6, GTPBP10, GTPBP8, GYG1, GYG2, GYS1, HAGHL, HAS3, HAUS4, HAUS6, HAX1, HCK, HDAC11,
HDAC3, HDGFL1, HDHD3, HEATR3, HEATR6, HECTD3, HEMK2, HENMT1, HERC3, HERC6, HERPUD1, HERPUD2, HEXB, HEXIM2, HGD, HGS, HHIP, HHLA2, HIGD1A, HIGD2A, HINT1, HIRIP3, HKDC1, HMG20B, HMGB2,
HNMT, HNRNPA0, HNRNPA1L2, HNRNPAB, HNRNPDL, HNRNPH1, HNRNPH3, HNRNPL, HNRNPU, HOXA1, HOXB13, HOXB7, HPGD, HPS6, HPSE2, HR, HRH2, HRNR, HS3ST1, HSD17B14, HSD17B2, HSD17B6, HSD17B7, HSD3B1, HSP90AB1,
HSP90B1, HSPA1A, HSPA1B, HSPA4, HSPA6, HSPA8, HSPB1, HSPB6, HSPBAP1, HSPD1, HSPG2, HTATIP2, HTR2B, IARS2, IBTK, ICAM2, ID1, ID3, IDH1, IDH2, IDH3G, IDI1, IDS, IER3, IFFO1,
IFI30, IFI35, IFI6, IFIT1, IFIT3, IFITM3, IFNGR1, IFNGR2, IFT38, IGF1R, IGFBP1, IGFBP3, IKBIP, IKBKG, IL11, IL13RA2, IL15, IL17RE, IL1B, IL1RAP, IL20RB, IL23R, IL33, IL36G, IL36RN,
IL38, ILDR1, ILK, IMPA2, ING5, INKA1, INPP4B, INPP5F, INSIG1, INSR, INTS1, INTS3, INTS7, IP6K2, IPCEF1, IPO4, IQCN, IRAK2, IRF2, IRF4, IRX4, ISM1, ITFG1, ITGA10, ITGA2,
ITGA4, ITGA6, ITGAV, ITGB1, ITGB3, ITGB5, ITGB6, ITPKB, ITPRID2, IVL, IWS1, JAG1, JAM2, JMJD6, JOSD1, JPT2, JTB, KANSL1L, KAT2A, KAT7, KBTBD6, KCNAB2, KCNB1, KCNC3, KCNIP2,
KCNJ2, KCNMA1, KCNMB3, KCNN2, KCNN4, KCNS1, KCNS3, KCTD1, KDELR1, KDELR2, KDM1A, KEAP1, KEL, KGD4, KHDRBS3, KIAA0586, KIAA1217, KIF20A, KIF22, KISS1, KLC4, KLF15, KLF2, KLHL7, KLK10,
KLK11, KLK13, KLK2, KLK5, KLK6, KLKB1, KMT2B, KRABD2, KRT1, KRT10, KRT14, KRT16, KRT19, KRT2, KRT24, KRT31, KRT32, KRT33A, KRT33B, KRT34, KRT35, KRT38, KRT39, KRT40, KRT6A,
KRT6B, KRT6C, KRT7, KRT71, KRT73, KRT74, KRT75, KRT79, KRT80, KRT81, KRT83, KRT84, KRTAP1-1, KRTAP1-3, KRTAP1-5, KRTAP10-1, KRTAP10-10, KRTAP10-11, KRTAP10-12, KRTAP10-2, KRTAP10-3, KRTAP10-4, KRTAP10-5, KRTAP10-6, KRTAP10-7,
KRTAP10-8, KRTAP11-1, KRTAP12-1, KRTAP12-2, KRTAP12-3, KRTAP12-4, KRTAP13-1, KRTAP13-2, KRTAP13-4, KRTAP15-1, KRTAP17-1, KRTAP19-1, KRTAP19-2, KRTAP19-3, KRTAP19-4, KRTAP19-5, KRTAP19-6, KRTAP19-7, KRTAP19-8, KRTAP2-2, KRTAP2-3, KRTAP20-1, KRTAP20-2, KRTAP20-3, KRTAP20-4,
KRTAP21-1, KRTAP21-2, KRTAP22-1, KRTAP22-2, KRTAP24-1, KRTAP25-1, KRTAP26-1, KRTAP27-1, KRTAP3-1, KRTAP3-2, KRTAP3-3, KRTAP4-1, KRTAP4-11, KRTAP4-12, KRTAP4-2, KRTAP4-3, KRTAP4-4, KRTAP4-5, KRTAP4-6, KRTAP4-8, KRTAP4-9, KRTAP5-1, KRTAP5-10, KRTAP5-11, KRTAP5-2,
KRTAP5-3, KRTAP5-4, KRTAP5-7, KRTAP6-1, KRTAP6-3, KRTAP7-1, KRTAP8-1, KRTAP9-2, KRTAP9-3, KRTAP9-4, KRTAP9-8, KRTAP9-9, KRTCAP2, KRTCAP3, KTI12, L3HYPDH, LAD1, LAMA4, LAMB3, LAMC1, LAMC2, LAMTOR1, LAMTOR4, LASP1, LBR,
LCE2B, LCE3D, LCE6A, LCMT2, LCN1, LCP2, LDAF1, LEF1, LENG1, LEPROT, LETM1, LGALS1, LGALS3, LGALS4, LGALS7B, LGALS8, LGALS9, LIAS, LIG4, LIN54, LIPF, LIPG, LIPK, LIPM, LIPN,
LITAF, LMBRD2, LMF1, LMF2, LMNA, LNX1, LOC100288966, LOC100996750, LOX, LOXL1, LOXL2, LPAR6, LPCAT3, LRATD1, LRCH4, LRFN4, LRIG3, LRP11, LRP12, LRRC41, LRRC57, LRRCC1, LRRFIP2, LRRN4CL, LRRTM3,
LRSAM1, LSG1, LTF, LTV1, LUC7L2, LUM, LXN, LY6G6C, LYPD3, LZTS2, MAD2L2, MAFF, MAGEA1, MAGEA10, MAGEA11, MAGEA12, MAGEA2, MAGEA2B, MAGEA3, MAGEA4, MAGEA6, MAGEA8, MAGEB1, MAGED1, MAGI1,
MAGI3, MAN2B1, MAN2C1, MANEAL, MAP2K2, MAP3K10, MAP3K6, MAP3K9, MAP7D3, MAPK9, MAPKAPK2, MAPKAPK3, MARCHF1, MARCHF2, MARCHF7, MARVELD3, MAT2B, MATCAP1, MATR3, MBD1, MC1R, MC2R, MCAM, MCFD2, MCM8,
MCRIP2, MDM4, MED17, MED20, MED22, MED31, MED6, MELK, MELTF, MEOX2, MEP1B, MEPCE, MESD, METTL25, MFAP1, MFGE8, MFN1, MFSD1, MFSD11, MFSD12, MGAM, MGAT5B, MGST1, MIA, MIA3,
MICAL1, MICAL2, MICOS10-NBL1, MICU1, MIDEAS, MIEF2, MIGA1, MIIP, MILR1, MINDY4, MITF, MKRN1, MKRN2, MLANA, MLEC, MLLT10, MLLT6, MLPH, MLST8, MMACHC, MMP14, MMRN1, MMS22L, MOAP1, MOB3A,
MON2, MORF4L1, MOV10, MOXD1, MPG, MPV17, MPV17L2, MPZ, MREG, MRGBP, MRM1, MRM3, MRNIP, MRPL1, MRPL10, MRPL37, MRPL40, MRPL43, MRPL50, MRPL53, MRPL54, MRPS15, MRPS18A, MRPS2, MRPS26,
MRPS31, MRPS34, MRRF, MS4A12, MSANTD4, MSH5, MSI2, MSMB, MSMP, MSRB1, MST1R, MSTO1, MT1H, MTAP, MTBP, MTDH, MTG1, MTIF3, MTMR14, MTREX, MTRF1L, MTSS2, MTUS1, MTX3, MUC12,
MUC3B, MUC4, MUC5AC, MUC5B, MUC6, MUL1, MUSK, MVK, MXRA7, MYDGF, MYH7B, MYL10, MYL12A, MYL12B, MYL2, MYLK, MYO10, MYO18A, MYO1B, MYO5A, MYO7A, MYSM1, MZF1, NAA11, NAA25,
NAA38, NAB2, NABP1, NABP2, NACA2, NACC1, NACC2, NAGK, NAGLU, NAMPT, NANOS2, NAV1, NAV2, NBPF15, NCAPG, NCAPG2, NCAPH2, NCBP3, NCKAP5L, NCKIPSD, NCR3LG1, NDN, NDOR1, NDRG1, NDST1,
NDUFA13, NDUFA3, NDUFAB1, NDUFB10, NDUFB5, NDUFB6, NDUFC1, NDUFS3, NDUFS6, NEDD4L, NEIL3, NEK2, NELFCD, NELFE, NF2, NFIB, NHEJ1, NHLRC2, NIF3L1, NINJ1, NIP7, NIPAL3, NIPBL, NKRF, NKX3-1,
NLRP2, NME4, NMRAL1, NMT1, NMT2, NOD1, NOG, NOL4L, NOL6, NOL9, NONO, NOP16, NOP58, NOTCH1, NOX1, NOX5, NPM2, NPM3, NPPA, NPPC, NPRL2, NPRL3, NPTN, NR1H2, NR2C2,
NR3C1, NR4A1, NR4A2, NRBF2, NREP, NRIP1, NSMCE4A, NSUN3, NT5C3A, NT5DC1, NT5DC3, NTAN1, NTF4, NTM, NTMT1, NTPCR, NUDC, NUDT16L1, NUP133, NUP160, NUP188, NUP205, NUP35, NUP62, NUP93,
NXF2, NXF2B, NXPE2, OCA2, OCIAD2, ODAPH, ODF2L, OGA, OGFOD3, OGFR, OGT, OLFML2B, OLFML3, OPTN, OR51E1, OR51E2, ORAI1, ORMDL2, OSBPL10, OSBPL11, OSBPL8, OSER1, OTOGL, OTUB1, OTUD5,
OTUD7B, OTULIN, OVCA2, OXER1, P2RX2, P2RX7, P2RY12, P2RY2, P3H1, P4HA3, P4HB, P4HTM, PA2G4, PABIR2, PABPC4, PABPN1, PACSIN2, PACSIN3, PADI1, PADI2, PADI3, PAEP, PAFAH2, PAG1, PAIP1,
PAK1IP1, PALB2, PAM16, PAN3, PAQR5, PARD3B, PARG, PARP10, PARVB, PATJ, PAX3, PAXIP1, PCBP1, PCCB, PCDHB13, PCDHB16, PCDHGC3, PCMT1, PCMTD1, PDCD10, PDCD4, PDE11A, PDE4D, PDE5A, PDE9A,
PDGFC, PDIA3, PDK2, PDK3, PDLIM3, PDLIM5, PDLIM7, PDPK1, PDSS1, PDZRN3, PEA15, PEF1, PELO, PEMT, PEPD, PERP, PEX26, PEX3, PFDN2, PFDN4, PFKP, PFN2, PGAM4, PGAP6, PGK1,
PGM1, PGM2, PGPEP1, PHACTR4, PHAX, PHB2, PHC2, PHETA1, PHF10, PHF12, PHF19, PHIP, PHLDA2, PHLDA3, PHLDB2, PHTF1, PI3, PI4K2A, PI4K2B, PIAS4, PICK1, PID1, PIGB, PIGG, PIGT,
PIGZ, PIH1D1, PIH1D2, PIK3C2G, PIKFYVE, PIN4, PITPNB, PITPNC1, PITRM1, PKP1, PLA1A, PLA2G2A, PLAAT4, PLAT, PLAUR, PLB1, PLCH2, PLCXD1, PLCXD3, PLD2, PLEKHB1, PLEKHB2, PLEKHG4, PLEKHG5, PLEKHM3,
PLEKHO2, PLK2, PLOD1, PLOD2, PLPP1, PLS3, PLTP, PLXDC1, PM20D1, PMP22, PMVK, PNISR, PNMA1, PNN, PNPLA3, PNPLA5, PNPT1, PNRC1, PNRC2, POF1B, POGLUT2, POLE4, POLG2, POLH, POLI,
POLR1A, POLR1G, POLR1H, POLR2B, POLR2D, POM121, PON2, POT1, POTEE, POTEF, POU2F1, PPAN-P2RY11, PPFIBP1, PPHLN1, PPIB, PPL, PPM1D, PPM1G, PPM1M, PPME1, PPP1CB, PPP1R11, PPP1R14B, PPP1R14C, PPP1R14D,
PPP1R2, PPP1R3B, PPP1R3F, PPP3CA, PPP3CC, PPP4R1, PPP4R3A, PPP6R1, PPP6R2, PPT1, PPT2, PRAC1, PRAME, PRDM10, PRDX2, PRELID1, PRELID2, PRG2, PRIM2, PRKCD, PRLR, PRMT5, PRMT9, PRNP, PROCR,
PROSER3, PRPF3, PRPF38B, PRPF40B, PRR5, PRR7, PRRC2A, PRRC2C, PRRT1, PRSS27, PRSS33, PRSS58, PRSS8, PSAPL1, PSEN1, PSMA1, PSMA5, PSMA6, PSMB2, PSMB3, PSMB4, PSMB5, PSMB8, PSMC1, PSMC4,
PSMD2, PSMD3, PSMD5, PSMD7, PSMD8, PSME1, PSORS1C2, PSPC1, PSRC1, PTAR1, PTBP1, PTEN, PTGDS, PTGS2, PTK2, PTK6, PTMA, PTN, PTPDC1, PTPN23, PTPRA, PTPRG, PTX3, PUS10, PUS7L,
PUSL1, PXDC1, PYCARD, PYCR2, PYGB, PYGL, PYY, QKI, QRICH1, QTGAL, R3HDM4, RAB11FIP5, RAB18, RAB23, RAB24, RAB25, RAB27A, RAB27B, RAB2A, RAB2B, RAB30, RAB31, RAB37, RAB38, RAB4A,
RAB5B, RAB5IF, RAB6B, RAB8A, RABIF, RABL3, RACK1, RAD51D, RADIL, RAI1, RAI14, RALGAPA1, RAMAC, RAN, RANBP1, RANBP6, RANBP9, RANGRF, RAP1A, RAPGEF1, RARRES1, RARRES2, RASD2, RASGRP3, RASL12,
RASSF3, RASSF4, RASSF6, RBBP4, RBBP9, RBCK1, RBM25, RBM28, RBM4, RBM44, RBMS2, RBPMS2, RCAN1, RCAN3, RDH11, RDH16, REEP5, RENBP, RER1, RESF1, RET, RETREG2, REXO2, RFC5, RGS1,
RGS20, RGS7BP, RHBDF2, RHCG, RHEB, RHOC, RHOF, RHOQ, RHOT2, RIC8A, RIDA, RIGI, RING1, RIPK1, RIPK2, RIPK3, RLN1, RLN2, RMI1, RMI2, RMND1, RNASE1, RNASE7, RNASEH2B, RNASEK,
RNF11, RNF111, RNF115, RNF14, RNF144B, RNF186, RNF20, RNF213, RNF216, RNF31, RNF4, RNF40, RNGTT, RNPS1, RO60, ROBO1, RORA, RPE, RPE65, RPF2, RPL13A, RPL14, RPL15, RPL21, RPL23A,
RPL27, RPL3, RPL31, RPL35, RPL36, RPL37A, RPL38, RPL41, RPL5, RPL7, RPL7A, RPL8, RPLP2, RPN1, RPP14, RPP21, RPP25, RPP25L, RPS10, RPS11, RPS12, RPS14, RPS15A, RPS17, RPS19BP1,
RPS25, RPS26, RPS27A, RPS28, RPS3, RPS3A, RPS6, RPS9, RPTN, RRM2, RRP9, RSPH3, RSRC1, RSRP1, RSU1, RTL10, RTP4, RUBCNL, RUMY1, RUMY2, RUNX3, RUSC1, RUSC2, RXYLT1, S100A1,
S100A10, S100A11, S100A12, S100A13, S100A2, S100A4, S100A7, S100A7A, S100A8, S100A9, S100B, S100Z, S1PR1, S1PR5, SACK1E, SACK1H, SACS, SAMD12, SAMD9, SAMD9L, SAMM50, SAP18, SAR1A, SARNP, SART3,
SAXO6, SBNO2, SBSN, SCAF11, SCAMP1, SCAMP2, SCAND1, SCAPER, SCARB1, SCARF1, SCARF2, SCD, SCD5, SCFD2, SCIN, SCN5A, SCNN1A, SCNN1B, SCNN1D, SCRN2, SDF4, SDR16C5, SEC11A, SEC22B, SEC31A,
SEC61G, SECISBP2L, SEL1L3, SELE, SELENOF, SELENOS, SELENOT, SEMG1, SEPHS2, SEPSECS, SEPTIN11, SEPTIN9, SERBP1, SERPINA12, SERPINA3, SERPINA5, SERPINB1, SERPINB13, SERPINB5, SERPINB8, SERPINE2, SERPINH1, SF1, SF3B3, SF3B4,
SFRP4, SFSWAP, SFTPA2, SFXN1, SGK1, SGPL1, SH2D4A, SH3BGRL3, SH3GLB1, SHARPIN, SHISA3, SHQ1, SIAH1, SIKE1, SIL1, SIRPA, SIRPB1, SIRT1, SKIL, SKP1, SLA2, SLAIN1, SLAIN2, SLC10A7, SLC13A1,
SLC13A4, SLC16A10, SLC19A1, SLC20A1, SLC23A1, SLC24A5, SLC25A10, SLC25A15, SLC25A17, SLC25A20, SLC25A22, SLC25A27, SLC25A3, SLC25A33, SLC25A35, SLC25A38, SLC25A44, SLC25A45, SLC25A46, SLC26A2, SLC29A3, SLC2A12, SLC2A4RG, SLC2A5, SLC2A8,
SLC35B1, SLC35B4, SLC35D2, SLC35E2B, SLC35H1, SLC38A1, SLC38A12, SLC39A2, SLC39A7, SLC39A9, SLC41A2, SLC44A2, SLC44A4, SLC45A2, SLC45A3, SLC48A1, SLC49A4, SLC4A4, SLC4A7, SLC52A2, SLC6A6, SLC71A2, SLC7A8, SLC9A4, SLC9A8,
SLCO2A1, SLFN11, SLIRP, SLITRK6, SLURP1, SLURP2, SMAD7, SMCO3, SMIM14, SMIM15, SMIM22, SMIM30, SMN1, SMN2, SMU1, SNAI2, SNAPC1, SNAPC2, SNAPC3, SNN, SNRNP200, SNRNP48, SNRNP70, SNX11, SNX3,
SNX33, SNX4, SNX7, SNX9, SOCS6, SOX10, SOX11, SOX12, SP8, SPARC, SPATA2, SPATA20, SPC25, SPCS2, SPDEF, SPECC1, SPESP1, SPHK1, SPHK2, SPINK5, SPINK6, SPINK9, SPIRE2, SPMIP8, SPNS1,
SPRR1A, SPRR1B, SPRR2B, SPRR2D, SPRR2E, SPRR2G, SPRR3, SPRY2, SPTY2D1, SQSTM1, SRARP, SRBD1, SRC, SREBF2, SRI, SRMS, SRP14, SRP19, SRP68, SRP9, SRPX, SRSF5, SRSF7, SSR3, SSX1,
SSX2, SSX2B, SSX5, ST13, ST14, ST3GAL1, ST3GAL5, ST6GAL1, ST6GALNAC2, STAP2, STARD13, STARD3, STARD7, STAU1, STEAP1, STEAP2, STIP1, STK24, STK35, STOML2, STOX1, STRA6, STUB1, STX19, STX4,
STXBP1, STXBP6, STYX, STYXL1, SUB1, SUGCT, SULF1, SULF2, SULT2B1, SUMF1, SUMF2, SUMO2, SUPT20H, SURF1, SUSD2, SWAP70, SYAP1, SYNGR2, SYPL1, SYTL4, TACC2, TACC3, TADA1, TADA3, TAF1A,
TAF3, TAF5, TAF7, TAMALIN, TAMM41, TANK, TAPBP, TAPBPL, TASP1, TAX1BP1, TBC1D17, TBC1D20, TBC1D9B, TBX22, TBXA2R, TCAF1, TCAP, TCEA2, TCEAL6, TCEANC, TCERG1, TCF12, TCF19, TCF7, TCF7L2,
TCHHL1, TCOF1, TDP2, TEAD2, TEAD4, TECR, TEDC2, TENT5A, TENT5C, TERF2IP, TES, TEX264, TFAP2A, TFAP2B, TFAP2C, TFDP2, TFIP11, TFPT, TGFB3, TGFBR1, TGIF2-RAB5IF, TGM1, TGM2, TGM4, TGOLN2,
THADA, THAP1, THAP10, THAP12, THAP8, THBS1, THNSL2, THOC7, THRSP, TIGD5, TIMM9, TIMP2, TJAP1, TK1, TLL1, TLNRD1, TLR2, TLR5, TM4SF20, TMCC1, TMED3, TMED4, TMED9, TMEM106B, TMEM106C,
TMEM11, TMEM126A, TMEM134, TMEM147, TMEM14C, TMEM156, TMEM161A, TMEM167B, TMEM168, TMEM170A, TMEM171, TMEM182, TMEM184B, TMEM185B, TMEM192, TMEM196, TMEM204, TMEM208, TMEM214, TMEM237, TMEM248, TMEM254, TMEM260, TMEM263, TMEM35A,
TMEM39A, TMEM44, TMEM45A, TMEM53, TMEM68, TMEM69, TMEM71, TMEM79, TMEM9, TMEM91, TMIGD1, TMPRSS2, TMPRSS4, TMTC3, TMTC4, TMX3, TNFAIP1, TNFAIP2, TNFRSF10D, TNFRSF14, TNFRSF25, TNFRSF6B, TNS1, TOB1, TOMM34,
TOMM40, TOMM40L, TOMM6, TOMM70, TOP3B, TOR1A, TOR3A, TOR4A, TOX4, TP53I3, TP63, TP73, TPD52, TPM2, TPM3, TPM4, TPRA1, TPST1, TPT1, TRA2A, TRA2B, TRAF1, TRAFD1, TRAK2, TRAPPC11,
TRAPPC14, TRAPPC2, TRAPPC5, TRAPPC9, TRIM16, TRIM26, TRIM28, TRIM32, TRIM44, TRIM63, TRMO, TRMT10C, TRMT112, TRMT2B, TRMU, TRPC4AP, TRPM4, TRPM8, TRPS1, TRPV2, TRPV4, TSC2, TSC22D3, TSC22D4, TSEN2,
TSEN34, TSLIG3C, TSPAN14, TSPAN3, TSPAN31, TSR2, TTC38, TTC5, TTI2, TUBA1A, TUBA1B, TUBA1C, TUBA3C, TUBA3D, TUBB2A, TUBB4B, TUBG1, TUSC3, TWF1, TWF2, TWNK, TXNDC17, TXNRD2, TYMS, TYR,
TYRO3, TYRP1, TYW1B, TYW2, U2AF2, UAP1L1, UBA2, UBAC1, UBAP2L, UBE2A, UBE2D1, UBE2E2, UBE2G1, UBE2M, UBE2O, UBE2Q1, UBE2S, UBE2Z, UBE3A, UBE3B, UBLCP1, UBXN1, UBXN4, UBXN6, UCN2,
UFD1, UGDH, UGP2, UGT2A2, UGT2B17, UHMK1, UIMC1, ULBP2, UPP1, UQCC5, UQCRC2, UQCRQ, URGCP, USB1, USP14, USP15, USP19, USP3, USP30, USP36, USP38, USP39, USP48, USP54, UTP15,
UTP18, UTP6, UVSSA, VANGL1, VARS2, VASP, VAT1, VAV3, VCAM1, VCL, VCPKMT, VDAC1, VDAC3, VEGFC, VEPH1, VEZT, VIPAS39, VIPR1, VIRMA, VPS11, VPS25, VPS26C, VPS35, VPS37A, VPS45,
VPS4A, VPS4B, VPS50, VPS54, VRK3, VSIG10, VSIG2, VTA1, VTCN1, VWA1, VWF, WARS1, WASHC3, WDFY1, WDHD1, WDR12, WDR26, WDR54, WDR55, WDR5B, WDR77, WDR83OS, WFDC1, WFDC5, WIPF1,
WIPI1, WIPI2, WIZ, WLS, WNT7B, WWC2, XAF1, XKR8, XPO6, XRCC6, YIPF3, YIPF4, YIPF5, YLPM1, YRDC, YTHDC1, YTHDF1, YWHAB, YWHAH, YWHAQ, YWHAZ, YY1AP1, ZBED3, ZBTB10, ZBTB20,
ZBTB3, ZBTB46, ZBTB7B, ZBTB8A, ZC3H14, ZC3H7A, ZC3H8, ZC3HAV1, ZDHHC11, ZDHHC7, ZFAND5, ZFAT, ZFPM2, ZFYVE16, ZFYVE21, ZGLP1, ZKSCAN2, ZMYND19, ZNF18, ZNF180, ZNF200, ZNF207, ZNF211, ZNF266, ZNF274,
ZNF280D, ZNF281, ZNF292, ZNF3, ZNF30, ZNF300, ZNF335, ZNF343, ZNF385A, ZNF385B, ZNF385D, ZNF394, ZNF419, ZNF426, ZNF43, ZNF45, ZNF48, ZNF485, ZNF503, ZNF510, ZNF513, ZNF552, ZNF561, ZNF567, ZNF57,
ZNF577, ZNF580, ZNF598, ZNF608, ZNF609, ZNF610, ZNF615, ZNF622, ZNF626, ZNF638, ZNF644, ZNF655, ZNF667, ZNF668, ZNF672, ZNF684, ZNF697, ZNF703, ZNF705D, ZNF71, ZNF740, ZNF746, ZNF747, ZNF768, ZNF776,
ZNF814, ZNF83, ZNF830, ZNF879, ZNHIT3, ZPR1, ZRANB1, ZRANB2, ZRANB3, ZSCAN12, ZSCAN18, ZSWIM8, ZWILCH, ZXDC, ZYX
